L-fuconate dehydratase activity
Xenopus tropicalis, Gene Ontology annotations

Catalysis of the reaction: L-fuconate = 2-dehydro-3-deoxy-L-fuconate + H2O.

Identifier: GO:0050023
Synonyms: L-fuconate hydratase activity
Parent terms: is a hydro-lyase activity
Aspect: molecular function
Evidence codes: IEA electronic annotation

Genes annotated directly (1):
- enosf1 (enolase superfamily member 1): enables, IEA
